motor learning (GO:0061743)
Mus musculus, miEAA, GO Annotations indirect mature

microRNAs (9):
mmu-miR-181a-5p, mmu-miR-185-5p, mmu-miR-24-3p, mmu-miR-340-5p, mmu-miR-3473a, mmu-miR-425-5p, mmu-miR-741-3p, mmu-miR-882, mmu-miR-9-5p
